Organism: Homo sapiens
Source: Rat Genome Database disease ontology annotations
Evidence codes: IAGP association of genotype and phenotype

Genes annotated directly (1):
- ZNFX1 (zinc finger NFX1-type containing 1): IAGP from ClinVar; IAGP from OMIM; IAGP from ClinVar PMID:25741868; 1 more

Disease: immunodeficiency 91
A primary immunodeficiency disease that is characterized by both immunodeficiency and recurrent infections, often to viruses or mycobacteria, as well as by hyperinflammation with systemic involvement and that has material basis in homozygous or compound heterozygous mutation in the ZNFX1 gene on chromosome 20q13.
Identifier: DOID:0061061
Synonyms: IMD91; immunodeficiency 91 and hyperinflammation
Parent terms: is a autosomal recessive disease; is a primary immunodeficiency disease
